Organism: Mus musculus (genes given as human orthologs)
Source: Harmonizome dataset MPO Gene-Phenotype Associations
Set type: phenotype
Association: gene-phenotype associations from phenotyping studies of knockout mice
Measurement: association by various assays depending on phenotype

Genes (174):
BICC1, GJB5, COP1, PIK3CB, RCE1, IGF2R, B9D1, BIRC6, NUAK2, JARID2, DAAM1, CHST14, PAX3, IGF2, PTK2, BAG6, CBL, PRKD1, RAD50, ABCA1, CPAP, INPP5E, LTBP1, RYR2, OVOL1,
CUL4B, SLX4, ACTC1, TCF7L1, FOXP1, CHD7, FBXW8, CD274, GGCX, SSBP3, GFUS, HSD17B2, PON3, PATZ1, PHF13, CDKN1C, CREBBP, F2R, MRTFB, TRIO, TH, OXSR1, ASXL1, SOCS3, SREBF1,
SENP1, HS6ST1, AIP, FGF19, CARM1, PDGFRB, NEK7, YBX1, KLF3, GNB1, LIG4, DOCK1, PRDM1, SCRIB, UBE2L3, RXRA, SHOX2, FGFR1, SKI, LRP1, TLE3, FGFRL1, ATE1, EP300, MKS1,
TRAF2, STX1A, TFPI, CHRD, SOS1, SP2, CSNK1D, PTPN9, MGAT2, ERBB3, FRAS1, CHD2, KITLG, SIRT1, APC, ETV5, IFT88, F2, PTH1R, APAF1, PDGFB, SALL4, MAF, TGFBR3, TAL1,
EGFL7, TSC2, HES1, LARP7, BMP4, HEG1, TLL1, FOXJ1, PDGFRA, RAPGEF2, FES, POR, RTL1, CAPN2, CACNA1C, GJA1, TGFB1, PHACTR4, ZFPM1, ARF6, MYH10, IFT140, HEXIM1, F11R, KDM2B,
GATA2, RAI1, FKBP1A, FBXL20, RAP1B, CLEC1B, EGFR, PDS5B, YY1, RAD9B, NPM1, HTT, CRK, BRCA2, TP53, NFAT5, NDST1, HOXA13, GATA1, FLNA, ACO1, PCSK6, LGR4, GDF1, PDPN,
PITX2, ZFP57, SUMO1, CXCR4, SRSF10, PKD1, SAV1, WNT1, NEDD4, CXCL12, NFE2L1, FOXQ1, ADAM17, SHH, FOXB1, PTCH1, FLRT2, ANGPTL4, CREB1, SOD2, PAX2, TRPM6, CALR, VEZF1

Gene list: partial lethality throughout fetal growth and development
the appearance of lower than Mendelian ratios of organisms of a given genotype due to death of some, but not all of the organisms between the completion of organogenesis and birth (Mus: E14 to approximately E18.5) (Mammalian Phenotype Ontology, MP_0011109)
Link: http://www.informatics.jax.org/searches/Phat.cgi?id=MP:0011109
